Organism: Pseudomonas aeruginosa PAO1
Source: Gene Ontology annotations
Aspect: biological process
Evidence codes: IEA electronic annotation

Genes annotated directly (1):
- purB (adenylosuccinate lyase): involved in, IEA

Further genes annotated to more specific terms (17):
- purH (bifunctional phosphoribosylaminoimidazolecarboxamide formyltransferase/IMP cyclohydrolase)
- purN (phosphoribosylglycinamide formyltransferase)
- purT (phosphoribosylglycinamide formyltransferase)
- purK (5-(carboxyamino)imidazole ribonucleotide synthase)
- PA1944 (hypothetical protein)
- PA1345 (hypothetical protein)
- purC (phosphoribosylaminoimidazole-succinocarboxamide synthase)
- PA4645 (hypoxanthine-guanine phosphoribosyltransferase)
- purU1 (formyltetrahydrofolate deformylase)
- pvdF (pyoverdine synthetase F)
- purF (amidophosphoribosyltransferase)
- purE (5-(carboxyamino)imidazole ribonucleotide mutase)
- purL (phosphoribosylformylglycinamidine synthase)
- PA3517 (adenylosuccinate lyase)
- purU2 (formyltetrahydrofolate deformylase)
- purD (phosphoribosylamine--glycine ligase)
- purM (phosphoribosylformylglycinamidine cyclo-ligase)

GO term: IMP biosynthetic process
The chemical reactions and pathways resulting in the formation of IMP, inosine monophosphate.
Identifier: GO:0006188
Synonyms: IMP anabolism; IMP biosynthesis; IMP formation; IMP synthesis
Parent terms: is a purine ribonucleotide biosynthetic process; is a purine ribonucleoside monophosphate biosynthetic process; is a IMP metabolic process
Child terms with annotated genes: 'de novo' IMP biosynthetic process (17); IMP salvage (1)
